taste receptor binding
Bos taurus, Gene Ontology annotations

Binding to a taste receptor.

Identifier: GO:0031883
Parent terms: is a G protein-coupled receptor binding
Aspect: molecular function
Evidence codes: IBA biological aspect of ancestor

Genes annotated directly (1):
- REEP2 (receptor accessory protein 2): enables, IBA
